Organism: Arabidopsis thaliana
Source: Gene Ontology annotations
Aspect: biological process
Evidence codes: IMP mutant phenotype

Genes annotated directly (1):
- AS2 (Lateral organ boundaries (LOB) domain family protein): acts upstream of or within, IMP PMID:11311158

Further genes annotated to more specific terms (9):
- AT1G11500 (transmembrane protein, putative (DUF1218))
- AT2G32280 (GPI inositol-deacylase C, putative (DUF1218))
- AT4G21310 (transmembrane protein, putative (DUF1218))
- ATHB-15 (Homeobox-leucine zipper family protein / lipid-binding START domain-containing protein)
- HB-8 (homeobox-leucine zipper protein ATHB-8)
- PHB (Homeobox-leucine zipper family protein / lipid-binding START domain-containing protein)
- PHV (Homeobox-leucine zipper family protein / lipid-binding START domain-containing protein)
- REV (Homeobox-leucine zipper family protein / lipid-binding START domain-containing protein)
- WDR55 (transducin family protein / WD-40 repeat family protein)

GO term: specification of symmetry
The establishment of an organism's body plan or part of an organism such that a similar arrangement in form and relationship of parts around a common axis, or around each side of a plane is created.
Identifier: GO:0009799
Synonyms: determination of symmetry
Parent terms: is a pattern specification process
Child terms with annotated genes: determination of bilateral symmetry (9)
